Organism: Homo sapiens
Source: Enrichr library Rare Diseases AutoRIF Gene Lists
Set type: genes associated with a disease
Resource: https://amp.pharm.mssm.edu/geneshot/

Genes (118):
ACE, ADM, AFP, ALG8, AQP1, AQP2, ATG5, ATG7, ATM, AVP, BCR, BUB1, CASP3, CASP8, CCL2, CD14, CDC25A, CEACAM5, CFTR, CREB1, CTNS, CYP7A1, CYS1, EGF, EGFR,
ERAS, ERBB2, ERN1, FABP3, FLNA, FOXA3, FSHR, GAN, GANAB, GEM, GLI3, GPBAR1, GRP, HAVCR1, HCCS, HDAC6, HFE, HFM1, HHEX, HIF1A, HNF4A, IGF1, IGF1R, ITCH, KIT,
KRT1, KY, LCN2, LRP5, MAG, MARCO, MKI67, MSC, MTOR, MUC1, MVD, MYC, NOTO, NPHP4, NPPB, OFD1, ONECUT1, OPTN, ORAI1, PARP1, PAX2, PCNA, PDC, PKD1, PKD1L2,
PKD2, PKD2L1, PKHD1, POLE, POLI, PRKAR1A, PRKCSH, PTS, RELA, REN, RHO, SCTR, SEC61A1, SEC61B, SEC62, SEC63, SIL1, SRC, SST, SSTR2, SSTR3, SSTR5, STAT3, STIM1, TG,
TRPA1, TRPC4, TRPM5, TRPM6, TRPM7, TRPM8, TRPV1, TRPV3, TRPV4, TRPV5, TRPV6, TSC1, TSC2, UCP2, VIP, WNT1, WNT3A, XBP1

Set: Polycystic liver disease
